# mir-1

Organism: Homo sapiens
Source: miEAA, miRBase Family precursor

microRNAs (3):
- hsa-mir-206
- hsa-mir-1-1
- hsa-mir-1-2
